Compound: ML284 Analog
Species: Homo sapiens
Database: Probes & Drugs

Targets (15):
- ALDH1A1 (aldehyde dehydrogenase 1 family member A1): biochemical pActivity 4.5
- AMPC: biochemical pActivity 6.15
- BLM (BLM RecQ like helicase): biochemical pActivity 4.4
- CASP1 (caspase 1): biochemical pActivity 4.5
- CASP7 (caspase 7): biochemical pActivity 4.5
- FFP: biochemical pActivity 4.1
- GAA (alpha glucosidase): biochemical pActivity 4.45
- HPGD (15-hydroxyprostaglandin dehydrogenase): biochemical pActivity 4.8
- HSD17B10 (hydroxysteroid 17-beta dehydrogenase 10): biochemical pActivity 4.5
- KDM4E (lysine demethylase 4E): biochemical pActivity 4.55
- KMT2A (lysine methyltransferase 2A): biochemical pActivity 4.35
- MAPT (microtubule associated protein tau): biochemical pActivity 4.5
- MEN1 (menin 1): biochemical pActivity 4.35
- NPC1 (NPC intracellular cholesterol transporter 1): biochemical pActivity 5.55
- TGR: biochemical pActivity 4.4
